Organism: Mus musculus
Source: Enrichr library ESCAPE
Set type: gene sets from embryonic stem cell studies: binding targets, perturbation responses, interactions and screen hits
Resource: http://www.maayanlab.net/ESCAPE/

Up-regulated or higher (214):
2210409E12Rik, Lrrc34, Ldhb, Slc30a3, Elavl3, Slc11a1, Ccdc3, Thy1, Crym, Tob1, Zp3, H2-T13, Capns1, Ly6a, Spats1, LOC546233, Itpka, Acaa2, Ildr1, Klf5, Triml1, Etv4, Vegfc, Tmem191, Myl4,
Gjb3, Oas1g, Adprh, Bdh1, Atp2a3, Abca14, Ddit3, Apod, Pcolce, Cox7a1, Itgae, Ninl, Tmem181a, Cplx1, Nfkb1, Tmeff1, Alox12b, Hebp1, Crybg2, Klf4, Mfge8, Asns, Myom2, Edn1, Adgre5,
Lgals3, Gna15, Zfp57, Epha4, Kdelr3, Myh3, Ak7, Smyd1, Idh2, Stmn3, Gbx2, Pla2g10, Noct, Tfcp2l1, Dnajc6, Notch4, Csnk1e, Trf, Zbtb44, Tcl1, Itpr3, Plekhb1, Ddc, Nrp2, Klk1b3,
Cyp11a1, Sema6c, Cbln1, Aplp1, Aoc3, LOC547380, Got1, Klk1b27, Arih2, Myl7, Itgb7, Eva1a, Slc47a1, Tbx3, Hap1, Gjb4, Smarcd3, Lonrf1, Mreg, Aff1, Tmem64, Tle5, Rarg, St8sia1, Zeb1,
Hagh, Gys1, Sirt1, Klk1b1, Vegfa, 4930444M15Rik, Fabp3, Dmtn, Epb41l4a, Snta1, Reep1, Laptm5, Inhbb, Kit, Cidea, Slc29a3, Ntn1, Cmtm7, Slc6a8, Clgn, Ncam1, Jam2, Ddah1, Nme7, Ampd3,
Spint1, Zfp607b, Anp32a, Bmp4, Esyt1, Stmn2, Septin1, Tekt1, Rab6b, Klk1b26, Myl2, Pdk4, Mapt, Aire, Akr1b8, Tmsb10, Agpat2, Guca1a, Ada, Irag2, Ucp2, Hk1, Khsrp, Cabp1, Khdc3,
Spry4, Fzd5, Spink10, Cela2a, Tgfbi, Mok, Ccne1, Zfp42, H2-M5, Sfrp1, Gli2, Cobl, Nfatc2ip, E2f2, Mras, Nid1, Tgm1, Tuba3b, Pfkp, Bbs2, Slc29a1, Manba, Ark2c, Plcd1, Gsta3,
Gadd45a, Msc, Pcsk6, Pde8a, Gad1, Mybl2, Emp1, Zap70, Zfhx2, Slc51a, Atp1b1, Ddah2, Myof, Gfod1, Fgf4, Hbegf, Gjc1, Ccnd3, Bcat1, Eme1, Khnyn, Nfib, Lst1, Sema4a, Dcbld1,
Aurkc, Rasgrp2, Myo1f, Aard, Esrrb, G3bp2, Cfap91, Zmym3, Ak3, Rfx2, Crabp1, Llgl2, Upp1, Mt3

Down-regulated or lower (240):
Myl3 Raet1d Dmkn Trim47 Enpp2 Micall1 Pex2 Mxd4 Prkacb Zfhx3 Ap1m2 Lgals1 Calml4 Ccn2 Prtg Dlk1 Fgfr2 Pxmp2 Rab11fip4 Slc38a2 Slc27a2 Slc1a4 Mbnl2 Csrp1 Arln
Sox18 Trp73 Or1j21 Ptn Gli3 Pitx2 Fcgrt Sptbn1 Ifitm1 Tspan32 Akr1b10 Lrrk1 Bcor Tap2 Rnf213 Cdkn1c Trp53inp1 Abcd4 Limk2 Eef2k Cdx2 Sned1 Ddit4 Cd47 Lefty1
Sqstm1 Eda2r Wt1 Suv39h1 Dab2 Serpine2 Rbpms Bbx Rai1 Chrm3 Krt17 Trib2 Gbp3 Pdlim4 Mrc2 Gstt2 Meg3 Gata2 D7Zem2 Macroh2a1 Impact Fgf5 Ngfr St14 Stx3
Gbp2b Irx3 Prr5l 4833414E09Rik Pou3f1 Ghr Galnt1 Irf1 Arhgef3 Abcg1 Krt18 Vrtn Rhbdf1 Slc40a1 Vamp3 Ssbp3 Gpc1 Id2 Fnbp1 Cd276 Ano9 Has2 Tek Psmc1 Igdcc4
Csf2ra Setd7 Nelfa Chd9 Acsl5 Ccno C230098O21Rik Pcdh1 Lxn Gadd45g Cxcl12 Itgb5 Igfbp3 Plk2 Pbx1 Egln3 Myh9 Tbx4 Cpsf4l Ifitm3 Alg14 Trh Sox11 Acta2 Rhox9
Hey1 Braf-rs1 Tead1 Zyx Ca2 Tic1 Msn Smarca1 Armcx2 Spsb1 Hipk2 Msx1 Phlda3 Id1 Unc5b Irgm1 Notch3 Ephx2 Psmb8 Gap43 Slc27a3 Gng10 Rasgrp1 Ptpn14 Fam3c
Acta1 1110006E14RIK Med14 Ptp4a3 Aggf1 Soat1 Tpd52l1 Ube2h Trp53bp1 Gm11346 Otx2 Ndn Ap3b2 Anxa3 Ms4a10 Card10 Serpinh1 Dnmt3b Ptch1 Sp5 Itm2a Ube2e2 Cdc42ep5 Bhlhe40 Insr
Fgr Rian Rhpn2 Krt7 Slc5a5 Raet1c Krt8 Tpm2 Dst Efna5 Gata3 H2-T22 Rhob Prom1 Rarres1 Cryab Pdzk1 Zmat3 Tfap2c Slc35b4 Lpar4 Fndc3c1 Fxyd6 Cdk6 St6gal1
Efnb1 Hmgn5 Plcxd1 Flt1 Gna14 Rgs11 Fgfbp1 Foxp1 Rlim Gpx2 Nrk Cltb Ca4 Wnt8a Clps Sulf1 Smox Atp10a Psme1 Rab15 Kcnk1 Commd3 B2m Esrp1 Podxl
Dusp5 Lrpap1 Bcl11a Kif21a Nckap1 Cnn2 Aass Kras Lrp2 Ccnd2 Pcsk9 Nsmaf Ccng1 Rhox6 Klf6

Gene list: ESRRB-19136965
Study: PMID:19136965
